stress-activated MAPK cascade
Caenorhabditis elegans, Gene Ontology annotations

A MAPK cascade that starts with the activation of a stress-activated MAP kinase cascade.

Identifier: GO:0051403
Synonyms: stress-activated MAPK signaling pathway; stress-activated MAPK signalling pathway; stress-activated MAPKKK cascade; stress-activated MAPKKK signaling pathway; stress-activated MAPKKK signalling pathway
Parent terms: is a MAPK cascade; is a stress-activated protein kinase signaling cascade
Aspect: biological process
Evidence codes: IMP mutant phenotype

Genes annotated directly (1):
- zak-1 (Mitogen-activated protein kinase kinase kinase zak-1): involved in, IMP PMID:32289254
